PMC10243819-jciinsight-8-165024-s082.xlsx-signature To Be Mimicked-Down Genes
Homo sapiens, Enrichr library Rummagene signatures

Study: PMC10243819
Set type: gene sets mined from supplementary tables of open-access papers
Resource: https://rummagene.com/

Labelled down (93):
- PSMB10 (proteasome 20S subunit beta 10)
- SLCO2A1 (solute carrier organic anion transporter family member 2A1)
- CITED1 (Cbp/p300 interacting transactivator with ED-rich tail 1)
- ATP6V0C (ATPase H+ transporting V0 subunit c)
- COL5A3 (collagen type V alpha 3 chain)
- MMP10 (matrix metallopeptidase 10)
- ASB5 (ankyrin repeat and SOCS box containing 5)
- C3 (complement C3)
- LCP2 (lymphocyte cytosolic protein 2)
- ICAM1 (intercellular adhesion molecule 1)
- MMP9 (matrix metallopeptidase 9)
- NUB1 (negative regulator of ubiquitin like proteins 1)
- MMP14 (matrix metallopeptidase 14)
- SPG7 (SPG7 matrix AAA peptidase subunit, paraplegin)
- FBXO40 (F-box protein 40)
- CPNE2 (copine 2)
- B4GALNT1 (beta-1,4-N-acetyl-galactosaminyltransferase 1)
- HP (haptoglobin)
- PSEN1 (presenilin 1)
- PRSS35 (serine protease 35)
- TJP2 (tight junction protein 2)
- CCL5 (C-C motif chemokine ligand 5)
- SLAMF8 (SLAM family member 8)
- ALG6 (ALG6 alpha-1,3-glucosyltransferase)
- MARCO (macrophage receptor with collagenous structure)
- SMPDL3B (sphingomyelin phosphodiesterase acid like 3B)
- GDF9 (growth differentiation factor 9)
- MCEMP1 (mast cell expressed membrane protein 1)
- ENPP2 (ectonucleotide pyrophosphatase/phosphodiesterase 2)
- LARS2 (leucyl-tRNA synthetase 2, mitochondrial)
- RBP1 (retinol binding protein 1)
- ITGAM (integrin subunit alpha M)
- RUMY1 (regulator of UNG2 and MKLN1 interacting yippee protein 1)
- DAAM2 (dishevelled associated activator of morphogenesis 2)
- CH25H (cholesterol 25-hydroxylase)
- C1QB (complement C1q B chain)
- MAPK6 (mitogen-activated protein kinase 6)
- IGFBP5 (insulin like growth factor binding protein 5)
- MOCS1 (molybdenum cofactor synthesis 1)
- SNX10 (sorting nexin 10)
- DYM (dymeclin)
- BEND6 (BEN domain containing 6)
- GMFG (glia maturation factor gamma)
- KLHL6 (kelch like family member 6)
- RUMY3 (RUMY family member 3)
- AMDHD1 (amidohydrolase domain containing 1)
- SEC23B (SEC23 homolog B, COPII component)
- CFB (complement factor B)
- PGAP4 (post-GPI attachment to proteins GalNAc transferase 4)
- ASCC1 (activating signal cointegrator 1 complex subunit 1)
- SLC9B2 (solute carrier family 9 member B2)
- GADD45A (growth arrest and DNA damage inducible alpha)
- ECM2 (extracellular matrix protein 2)
- EIF2B4 (eukaryotic translation initiation factor 2B subunit delta)
- GTF3C6 (general transcription factor IIIC subunit 6)
- CCL7 (C-C motif chemokine ligand 7)
- SEL1L3 (SEL1L family member 3)
- TSSK4 (testis specific serine kinase 4)
- TRPC6 (transient receptor potential cation channel subfamily C member 6)
- RUMY4 (RUMY family member 4)
- PRRT1 (proline rich transmembrane protein 1)
- KBTBD11 (kelch repeat and BTB domain containing 11)
- CAMK2B (calcium/calmodulin dependent protein kinase II beta)
- ADAMTS14 (ADAM metallopeptidase with thrombospondin type 1 motif 14)
- RUMY2 (RUMY family member 2)
- KCTD21 (potassium channel tetramerization domain containing 21)
- MMP3 (matrix metallopeptidase 3)
- NUDT7 (nudix hydrolase 7)
- MED29 (mediator complex subunit 29)
- LBH (LBH regulator of Wnt signaling pathway)
- CYBB (cytochrome b-245 beta chain)
- PEX16 (peroxisomal biogenesis factor 16)
- TNNT3 (troponin T3, fast skeletal type)
- CP (ceruloplasmin)
- CIAO2A (cytosolic iron-sulfur assembly component 2A)
- CCL20 (C-C motif chemokine ligand 20)
- NFKBIE (NFKB inhibitor epsilon)
- CSF2RB (colony stimulating factor 2 receptor subunit beta)
- FAM20C (FAM20C golgi associated secretory pathway kinase)
- HPR (haptoglobin-related protein)
- C1QTNF6 (C1q and TNF related 6)
- HCLS1 (hematopoietic cell-specific Lyn substrate 1)
- CHCHD1 (coiled-coil-helix-coiled-coil-helix domain containing 1)
- SNRPD2 (small nuclear ribonucleoprotein D2 polypeptide)
- ATP6V0D2 (ATPase H+ transporting V0 subunit d2)
- RARRES2 (retinoic acid receptor responder 2)
- FABP7 (fatty acid binding protein 7)
- CLEC4D (C-type lectin domain family 4 member D)
- CCL8 (C-C motif chemokine ligand 8)
- DMPK (DM1 protein kinase)
- GP1BA (glycoprotein Ib platelet subunit alpha)
- HGH1 (HGH1 cochaperone)
- NELFE (negative elongation factor complex member E)
